# prepulse inhibition

Organism: Homo sapiens
Source: Gene Ontology annotations
Aspect: biological process
Evidence codes: IEA electronic annotation; IMP mutant phenotype; ISS sequence or structural similarity

The process in which a startle magnitude is reduced when the startling stimulus is preceded by a low-intensity prepulse.

Genes annotated directly (8):
- ADORA2A (adenosine A2a receptor): involved in, IEA
- BACE1 (beta-secretase 1): involved in, IEA
- CNTNAP2 (contactin associated protein 2): involved in, IEA
- CTNNA2 (catenin alpha 2): involved in, ISS; IEA
- DRD2 (dopamine receptor D2): involved in, ISS
- DRD3 (dopamine receptor D3): involved in, IMP PMID:18325483
- GRID2 (glutamate ionotropic receptor delta type subunit 2): involved in, ISS
- PTEN (phosphatase and tensin homolog): involved in, ISS PMID:19208814

Identifier: GO:0060134
Synonyms: pre-pulse inhibition
Parent terms: is a negative regulation of response to external stimulus; part of startle response
